non-syndromic X-linked intellectual developmental disorder 111
Xenopus laevis, Alliance of Genome Resources disease annotations

A non-syndromic X-linked intellectual disability characterized by different degrees of impaired intellectual development associated with motor, speech and behavioral impairments that has material basis in hemizygous or heterozygous mutation in the SLITRK2 gene on chromosome Xq27.

Identifier: DOID:0060929
Synonyms: SLITRK2-RELATED CONDITION; XLID111; X-Linked Intellectual Developmental Disorder 111
Parent terms: is a non-syndromic X-linked intellectual disability
Evidence codes: IEA electronic annotation

Associated genes (2):
- slitrk2.L (SLIT and NTRK like family member 2 L homeolog): implicated via orthology, IEA based on SLITRK2 (Hsa)
- slitrk2.S (SLIT and NTRK like family member 2 S homeolog): implicated via orthology, IEA based on SLITRK2 (Hsa)
